Organism: Rattus norvegicus
Source: Alliance of Genome Resources disease annotations
Evidence codes: IEA electronic annotation

Associated genes (3):
- Tbc1d4 (TBC1 domain family, member 4): implicated via orthology, IEA based on TBC1D4 (Hsa)
- Slc2a3 (solute carrier family 2 member 3): marker via orthology, IEA based on SLC2A3 (Hsa)
- Fgfr3 (fibroblast growth factor receptor 3): implicated via orthology, IEA based on FGFR3 (Hsa)

Further genes annotated to more specific terms (1):
Fgfr2

Disease: acanthosis nigricans
A pigmentation disease characterized by velvety, darkening of the skin usually in intertriginous areas.
Identifier: DOID:3138
Synonyms: Acanthosis Nigrican; keratosis nigricans
Parent terms: is a pigmentation disease; is a Melanosis
Child terms with annotated genes: Beare-Stevenson cutis gyrata syndrome (1); Crouzon syndrome-acanthosis nigricans syndrome (1)
